# protein localization to mitotic spindle (GO:1902480)

Organism: Homo sapiens
Source: miEAA, GO Annotations indirect mature

microRNAs (39):
hsa-miR-106b-5p, hsa-miR-124-3p, hsa-miR-129-5p, hsa-miR-1292-3p, hsa-miR-1304-3p, hsa-miR-130b-5p, hsa-miR-17-5p, hsa-miR-192-5p, hsa-miR-19a-3p, hsa-miR-19b-3p, hsa-miR-20a-5p, hsa-miR-20b-5p, hsa-miR-215-5p, hsa-miR-2276-3p, hsa-miR-2682-3p, hsa-miR-3672, hsa-miR-3940-5p, hsa-miR-4284, hsa-miR-4294, hsa-miR-4438, hsa-miR-4485-5p, hsa-miR-4507, hsa-miR-4639-3p, hsa-miR-519d-3p, hsa-miR-5691,
hsa-miR-635, hsa-miR-6504-3p, hsa-miR-6726-3p, hsa-miR-6741-3p, hsa-miR-6774-5p, hsa-miR-6781-3p, hsa-miR-6794-3p, hsa-miR-6805-3p, hsa-miR-6839-3p, hsa-miR-6864-3p, hsa-miR-6890-3p, hsa-miR-7151-3p, hsa-miR-8055, hsa-miR-93-5p
